Phenotype: decreased circulating serum amyloid protein level
Species: Mus musculus
Database: Mouse Genome Informatics, Mammalian Phenotype annotations of single-gene genotypes
Description: reduced levels in the blood of an acute-phase reaction protein that is a precursor to amyloid A protein; it is present in very high levels during acute inflammatory episodes, and is present in low concentrations in normal sera, but is found at higher concentrations in sera of older persons and in patients with amyloidosis
Identifier: MP:0031233
Synonyms: decreased SAA protein level; decreased Serum Amyloid A Protein level; reduced circulating serum amyloid protein level; reduced SAA protein level; reduced Serum Amyloid A Protein level
Parent terms: is a abnormal circulating serum amyloid protein level; is a decreased acute phase protein level; is a decreased circulating protein level

Genes whose perturbation gives this phenotype (4):
- Il1r1 (interleukin 1 receptor, type I): Il1r1<tm1Roml>/Il1r1<tm1Roml> PMID:9278338
- Gpr21 (G protein-coupled receptor 21): Gpr21<tm1Dgen>/Gpr21<tm1Dgen> PMID:22155242
- Creb3l3 (cAMP responsive element binding protein 3-like 3): Creb3l3<tm1.1Sad>/Creb3l3<tm1.1Sad> PMID:18704925
- Saa3 (serum amyloid A 3): Saa3<tm1(KOMP)Vlcg>/Saa3<tm1(KOMP)Vlcg> PMID:25251243
